Organism: Homo sapiens
Source: GeneSigDB
Tissue: Ovarian
Study organism: Human
Platform: affy_U133Plus2
Source paper: PMID 15361855, SuppTable11

Genes (1050):
AARS2, ABCA8, ABCC6P2, ABCD4, ABHD4, ABR, AC004945.2, AC007000.1, AC009237.1, AC011043.1, AC024270.1, AC025263.3, AC068587.3, AC073346.2, AC073479.1, AC074389.8, AC090579.1, AC091588.1, AC093734.1, AC108488.3, AC114737.5, AC136007.2, ACBD5, ACIN1, ACP2,
ACTL6A, ADAM12, ADAMTS17, ADAMTS18, ADAMTSL4, ADARB1, ADD3, ADGRG2, ADH5, AEBP2, AFF4, AFTPH, AGFG2, AGK, AGRN, AHCTF1, AKAP13, AKAP17A, AKAP19, AKT3, AL050321.1, AL109749.1, ALAD, ALDH1A1, ALDH1A2,
ALDH2, ALDH3B1, ALG13, AMOTL2, AMPD2, ANAPC4, ANK3, ANKIB1, ANKRD28, ANKRD29, ANKRD37, ANP32E, ANXA2P2, ANXA8, AOPEP, AP000525.8, AP1G2, AP1M1, AP1M2, AP1S2, AP2A2, APAF1, APOBEC3A, APOC1, APOE,
ARFGEF1, ARHGAP12, ARHGAP29, ARHGAP44, ARHGDIA, ARHGEF10, ARIH1, ARL4C, ARL4D, ARL6IP1, ARMC8, ARMCX1, ARNT2, ARPC5L, ARRDC4, ASAP1, ASAP2, ASF1A, ASXL1, ATF3, ATG101, ATG2B, ATG3, ATL2, ATP10D,
ATP11A, ATP6V0D1, ATP6V0D2, ATP6V1D, ATP8B1, ATPAF1, ATXN1, AXIN2, B3GALNT1, B3GALNT2, BAG1, BAG5, BARD1, BASP1, BBS2, BCL10, BCL2L1, BCRP2, BDH2, BEND3, BHLHE22, BHMT2, BIN1, BLOC1S5, BLVRA,
BLVRB, BMP7, BMPR1A, BMPR2, BNC1, BNC2, BNIP2, BOC, BORCS7, BPNT1, BRAP, BSPRY, BTBD3, BTBD8, BTN3A3, BUD23, C17orf58, C1QTNF1, C1QTNF3, C21orf91, C2orf69, C3, C4B, C5orf34, CACNA1A,
CACYBP, CADPS2, CALB2, CALCOCO1, CALCOCO2, CALD1, CALM2, CAMTA1, CAPN2, CARD16, CASP1, CASP9, CAST, CAV1, CAV2, CAVIN1, CBLL1, CBR4, CBX6, CCDC88C, CCDC93, CCL28, CCNA2, CCND1, CCND2,
CCND3, CD22, CD2BP2, CD47, CD99, CDC42, CDC42SE1, CDH6, CDK10, CDON, CDR2L, CELF1, CELF2, CENPU, CEP43, CEP57L1, CEP70, CEP78, CERS6, CFAP91, CFAP96, CFH, CGN, CGNL1, CHCHD3,
CHD7, CHKB, CHPT1, CHST15, CHST3, CIP2A, CKB, CKS1B, CLDN10, CLDN11, CLEC10A, CLEC4M, CMC2, CMTM3, CMTM4, CMTM8, CNOT12, CNOT7, COG6, COL15A1, COL27A1, COL4A2, COL5A1, COL6A1, COMMD7,
COX17, CP, CPE, CPPED1, CPSF3, CPVL, CRB2, CREBL2, CREM, CRIM1, CRIPAK, CRLF3, CRLS1, CSE1L, CSNK2A1, CSPP1, CSTF3, CTBP2, CTDSP2, CTIF, CTNNAL1, CTSC, CTSV, CTTNBP2NL, CUX1,
CX3CL1, CXXC5, CYB561A3, CYB5D1, CYB5D2, CYBC1, CYBRD1, CYP2U1, DAB2, DACH1, DBN1, DCAF13, DCAF15, DCK, DCN, DCTD, DDA1, DDR2, DDX17, DDX39B, DDX59, DEF8, DEK, DELE1, DEPDC7,
DHFR, DHRS7, DHTKD1, DIRAS3, DISP1, DMD, DNAH14, DNAJC2, DNAJC21, DNASE1L3, DOCK4, DOCK5, DOCK9, DPM1, DPP4, DPY19L1, DPY30, DPYD, DPYSL2, DPYSL3, DSC3, DST, DSTYK, DTNA, DTYMK,
DUSP5, DYNC2H1, E2F1, EBAG9, EBF1, ECPAS, EDN1, EEF2, EFEMP1, EFHC1, EFHC2, EFNB2, EIF3B, EIF4EBP2, EIF5B, ELOVL6, ELP2, EMSY, ENAH, ENGASE, ENOSF1, ENPEP, EPB41L4A, EPB41L4B, EPC1,
EPCAM, EPHB6, EPOR, ERBB4, ERCC5, ESRP1, ETV3, ETV6, EVA1C, EXOC5, EXOC6, EXOSC4, EXPH5, EZR, F11R, F2R, F2RL1, FAABTP, FAM120B, FAM13B, FAM153A, FAM156A, FAM171A1, FAM91A1, FARP1,
FBP1, FBXO45, FBXO9, FDX1, FECH, FEN1, FGD4, FGF18, FGF9, FGFR1OP2, FHL1, FLII, FLNC, FLRT2, FMO2, FMOD, FNTB, FOXN2, FPR1, FRMD3, FRZB, FTLP3, FUNDC1, FXR1, FYRD1,
FZD3, GABARAPL1, GABBR1, GABPB2, GALC, GALK2, GALNT7, GAS1, GATA3, GATA6, GCDH, GCLM, GGPS1, GHR, GINS1, GIT2, GLRB, GLUL, GNS, GOLGA1, GOSR2, GPD2, GPHRB, GPR137B, GPR137C,
GRHL2, GRK5, GSDME, GSTM5, GUCY1B1, GYPC, H1-2, H2AC19, H2AC6, H2AJ, H2AX, H2BC12, H2BC5, HACD2, HAND1, HAUS6, HDAC4, HDAC9, HEBP1, HES1, HFE, HGF, HINT3, HLA-B, HLA-C,
HLA-F, HLA-G, HLA-J, HLTF, HMGB3, HMOX1, HNRNPA1, HOXD4, HPCAL1, HS2ST1, HS6ST1, HSD11B1, ID1, ID2, IER5L, IFFO1, IFI35, IFI44, IFI6, IFITM1, IFITM2, IFITM3, IFT70A, IGF1R, IGFBP4,
IGLJ3, IL16, IL17RA, IL1B, IL7R, ING3, INHBA, INMT, INTS6L, IP6K1, IQCE, IRF2BP2, ISCU, ITGB2, ITLN1, IVD, JAG1, JAG2, JAK1, JMJD1C, KAT2B, KB-431C1.4, KCNB1, KCNE4, KCNK6,
KCTD1, KCTD2, KDM3A, KIF20B, KIN, KLF2, KLHL24, KLK11, KLK5, KLK7, KNSTRN, KPNA4, KRT19, L3MBTL1, L3MBTL4, LAMA4, LAMC1, LARGE2, LATS2, LBR, LCN2, LEMD1, LGALS1, LGALS8, LHX9,
LINC00685, LIX1L, LMBR1, LMBRD1, LONP2, LONRF2, LPAR5, LPP, LRATD1, LRCH3, LRIG1, LRP1, LRP11, LRP2, LRP6, LRP8, LRPAP1, LRRC3B, LRRFIP1, LRRN4, LSM14A, LSM5, LTBP1, LUC7L, LYPLAL1,
MAFB, MAGEF1, MAL2, MALAT1, MAMLD1, MAN1C1, MANSC1, MAP3K12, MAP3K2, MAP4K3, MASTL, MBP, MCAM, MCFD2, MCM2, MCM8, MCOLN3, MCTP2, MDH1B, MDM4, MED6, MEIS1, MEIS2, MEIS3P2, MET,
METTL17, METTL25, MFAP5, MFSD6, MGME1, MGP, MIS18A, MKNK1, MKRN2, MLXIP, MMP14, MNDA, MPP7, MPPED2, MPZL2, MRE11, MRGPRF, MRS2, MSRA, MSRB2, MTFR2, MTHFD2L, MTMR2, MTPAP, MTUS1,
MUC1, MYCL, MYH14, MYL6, MYRF, MZF1, MZT1, NAA15, NAA38, NAA50, NBEA, NCAPD2, NCOA2, NDUFAF5, NDUFAF6, NDUFB8, NDUFB9, NEDD4L, NEDD9, NEK4, NEK9, NEO1, NFASC, NFATC2IP, NFIA,
NHERF1, NINL, NIPSNAP3B, NMD3, NMRK1, NOS1AP, NOTCH1, NOTCH4, NR2F2, NUAK2, NXT2, OAZ1, OBSL1, OCLN, OGT, OLFML1, OPN3, OS9, P4HA2, PABPN1, PACSIN2, PAFAH1B1, PAIP1, PAK1IP1, PALM,
PAPOLA, PAPSS2, PARG, PARP8, PARVB, PATZ1, PCCB, PCDHAC2, PCDHB10, PCDHGC5, PCGF5, PCMTD1, PCNX1, PCOLCE2, PDCD2L, PDE3A, PDE4DIP, PDGFD, PDGFRA, PDHX, PDZK1IP1, PELI1, PER1, PFDN1, PFDN4,
PFDN6, PFKP, PGM1, PHC3, PHIP, PHYKPL, PI4KA, PIGC, PIK3C2A, PILRA, PKD1P1, PKD2, PLAGL2, PLCE1, PLEKHF2, PLEKHG1, PLLP, PLPP1, PLPP4, PLSCR4, PLXNB2, PMAIP1, PMP22, PNISR, PNRC1,
POC1B, POLR2H, POLR2K, PPIC, PPIG, PPM1H, PPM1K, PPP1R2, PPP2R3A, PPP2R5C, PPP3CB, PRELID3B, PREX2, PRKAB1, PRKAR1A, PRKCI, PRKD1, PRNP, PROS1, PRPF38A, PRR15, PRSS22, PSAP, PSENEN, PSMB8-AS1,
PSMB9, PSRC1, PTBP2, PTBP3, PTCD3, PTEN, PTK2, PTN, PTP4A1, PTPRF, PTPRG, PUF60, PUM2, PURB, PWWP3B, PXDN, PYM1, QPRT, QSOX1, R3HDM4, RAB14, RAB20, RAB22A, RAB25, RAB27B,
RAB3D, RABL2B, RANBP9, RAPGEF6, RASSF8, RASSF9, RBM25, RBM33, RBM39, RBM5, RCC2, REC8, RECK, REEP1, RERG, REST, RETREG2, RFC3, RGCC, RHBDF1, RHNO1, RIT1, RLF, RNASEL, RNF138,
RNF144B, RNH1, RNU7-45P, ROBO3, RP1-142O9.1, RP1-78O14.1, RP11-119D9.1, RP11-262H14.4, RP11-305M3.3, RP11-31F15.2, RP11-350F4.2, RP11-40C6.3, RP11-440L14.1, RP11-458D21.2, RP11-48O20.4, RP11-65F13.2, RP11-793H13.8, RP11-85F14.5, RP11-877E17.2, RP4-781L3.1, RP5-862P8.2, RPGR, RPL10A, RPL3, RPS12,
RPS3A, RRAS, RSBN1, RSF1, RSRC1, RYBP, S100A10, S100PBP, SARAF, SBSPON, SCAMP3, SCAMP4, SCRIB, SCYL2, SDHAF3, SEC62, SELENOP, SEMA3C, SEMA3D, SEMA6D, SENP5, SEPHS1, SEPTIN11, SERINC3, SERP1,
SERPINB9, SERPING1, SERTM1, SETD3, SETD5, SETDB2, SF1, SFPQ, SGSH, SH3BP4, SHE, SHISA3, SHISA5, SIKE1, SINHCAF, SIPA1L3, SKA2, SKIL, SKP1, SLAIN2, SLC19A2, SLC22A5, SLC25A27, SLC25A37, SLC26A2,
SLC28A3, SLC35A3, SLC35B4, SLC35E1, SLC35E3, SLC35F2, SLC39A4, SLC50A1, SLC9B2, SLCO3A1, SLIT2, SMAD1, SMAD7, SMARCC1, SMARCD3, SMC4, SMNDC1, SNAP23, SNCA, SNORA64, SNORA70, SNORD50B, SNRPA1, SNTB1, SNX1,
SNX16, SNX4, SON, SORBS2, SORD, SORL1, SORT1, SOX9, SPA17, SPART, SPATS2, SPEG, SPG7, SPHAR, SPIRE1, SPOCK1, SPON1, SPR, SPRTN, SPRY1, SPTBN1, SQLE, SRPK2, SS18L1, ST14,
ST6GALNAC4, STAT6, STAU2, STIL, STIM2, STK38L, STOX2, STRBP, STRN, STX6, SULF1, SULT1A1, SULT1A2, SULT1A4, SYNGR1, SYTL2, TACC1, TASOR, TBC1D1, TBC1D22A, TBC1D2B, TCEAL2, TCF25, TCHP, TDRP,
TFAM, TFDP2, TFE3, TFPI2, TGM1, THAP12, THAP2, TIPARP, TIPE1, TLN1, TMCC1, TMED10, TMEM176B, TMEM214, TMEM237, TMEM259, TMEM9B, TMPO, TMSB15A, TMT1A, TMX4, TNFSF13B, TNNT2, TNS2, TOX,
TPCN2, TPD52, TPD52L1, TPM2, TPM3, TPP1, TRA2A, TRAF5, TRAPPC13, TRIM33, TRIM4, TRIM56, TRIM59, TRIOBP, TRIP13, TRMT10C, TRNP1, TRO, TRPC1, TRPS1, TSLIG2, TSNAX, TSPAN4, TSPYL2, TTC17,
TTC7A, TUBA4A, TUBB, TUG1, TXN, TXNIP, TXNL4B, TXNRD3, TYRP1, U6, UBALD2, UBB, UBBP1, UBE2D3, UBE2E1, UBE2G2, UBE2W, UBR5, ULK2, UNKL, UPK3B, URI1, UROD, USP1, USP7,
UVSSA, VANGL1, VANGL2, VARS2, VAV3, VEGFA, VGLL3, VIM, VPS13A, VPS37B, VRK1, VSIR, WASF3, WBP11, WBP1L, WBP4, WDR19, WDR43, WDR54, WDR55, WDR73, WDR75, WDR89, WEE1, WNT2B,
WT1, WTAP, WWC2, XIST, YES1, YIPF5, Y_RNA, Z82188.1, ZBTB10, ZBTB21, ZBTB35, ZBTB7A, ZC3H13, ZC3H8, ZCRB1, ZDHHC21, ZDHHC7, ZFPM2, ZHX1, ZMYND8, ZNF138, ZNF207, ZNF253, ZNF260, ZNF267,
ZNF274, ZNF281, ZNF302, ZNF354A, ZNF395, ZNF430, ZNF443, ZNF500, ZNF503, ZNF506, ZNF516, ZNF519, ZNF641, ZNF675, ZNF682, ZNF718, ZNF721, ZNF738, ZNF770, ZNF85, ZNF92, ZRANB3, ZSCAN16, ZYX, ZZEF1

Signature: Ovarian_Donninger04_1191genes
Supplementary Table 1. Differentially Regulated Genes Identified in Advanced Papillary Serous Tumor Specimens at p<.001 and Average Fold Change?1.5
